Transcription factor: ZNF664 (zinc finger protein 664)
Species: Homo sapiens
Database: ChEA3, ARCHS4 co-expression library
Content: the 300 genes whose expression follows the factor's most closely across public RNA-seq samples

Co-expressed genes (300):
RAD23B, FAM168B, GANAB, HDGF, BLTP2, CDC42BPB, IPO7, U2AF2, PRRC2A, NFE2L1, GTF2I, GNB1, DYNLL2, GOLGA2P7, MLEC, EIF4G1, PRRC2B, HDLBP, CMTM4, JPT2, PRPF19, HNRNPL, CLTC, HNRNPUL1, EEF2,
ARHGAP35, GPR107, CANX, PRPF8, AP2B1, TM9SF3, GTF3C1, ATP1A1, SSRP1, NMTRS-TGA3-1, IGHD1-1, IGHD1-14, IGHD1-20, IGHD1-26, IGHD1-7, IGHD1OR15-1A, IGHD1OR15-1B, IGHD2-21, IGHD4-11, IGHD4-17, IGHD4-23, IGHD4-4, IGHD4OR15-4A, IGHD4OR15-4B, IGHD5-12,
IGHD5-18, IGHD5-24, IGHD5-5, IGHD5OR15-5A, IGHD5OR15-5B, IGHD6-13, IGHD6-19, IGHD6-25, IGHD6-6, IGHD7-27, IGHVIII-22-2, TRBD1, TRDD1, TRDD2, TRDD3, ELOCP4, TRIM60P10Y, MAZ, NOP9, ELOCP13, IGHD3OR15-3A, IGHD3OR15-3B, KRTAP5-14P, TSPY21P, YWHAEP2,
FAM120A, CHD4, ANKRD52, TSPY16P, MTND3P3, NHSL3, SREBF2, LARP1, LRRC59, ARF3, ELOCP9, IGHD2OR15-2A, IGHD2OR15-2B, TOMM20, PTPRF, ZNF512B, KDM5C, PTPN11, CDY8P, CTNND1, GCN1, SEC16A, TAOK2, BAG6, SMG5,
FKBP4, APH1A, DDX42, AKT1, KPNB1, ATN1, LSM14B, APP, MTND3P20, UNC119B, CPSF7, CTNNA1, TAF15, ILF3, CSDE1, DDR1, PTPA, ZC3H7B, UBA1, CNOT12, PLCG1, EIF4B, UBQLN4, NACC1, DDB1,
CAPRIN1, SLC39A7, SNRNP200, IGKV2D-36, DAG1, GLYR1, SCRIB, LMNB2, HNRNPA3, ZNF768, DAB2IP, INPPL1, HNRNPU, TRAF7, UPF1, MGAT4B, DVL3, ACACA, HUWE1, SMARCD2, HYOU1, PRKCSH, YWHAG, ATP2A2, ELOCP10,
ELOCP34, REPIN1, ACIN1, CANT1, YBX1, PANK3, NSD2, ABL1, HNRNPK, GOLM1, HNRNPUL2-BSCL2, HNRNPUL2, LMNB1, ADCY6, FUBP3, FUS, UBTF, CERS2, USP5, SRRM2, TNPO2, USP9YP24, SUPT6H, BRK1P2, SEC61A1,
CRIPTOP1, TRIM28, HIRA, PLXNB2, UBE3C, MTA1, VAV2, BPNT2, PIP5K1A, CENPB, TRRAP, IGHVII-67-1, CCDC85C, VAPB, CELSR1, UBQLN1, INCENP, MPRIP, CKAP5, CLUH, ACLY, PTMS, ADIPOR2, TSSK5P, DHX9,
EIF3C, GNA11, KCTD3, YKT6, PSMD3, MTA2, RAI1, SF3B2, PLCB3, RNF40, ERGIC1, SRSF1, SMG7, UBE2V1P7, ATXN7L3, KIF1C, SP1, TBC1D9B, EIF4H, ACTN4, SUN1, NEO1, PCBP2, SZRD1, DLST,
UBFD1, LRPPRC, INTS1, SENP3, ENSA, SLC7A1, IGSF3, LLGL1, CDC42BPG, FOXA1, HNRNPAB, AARS1, NUCKS1, ELOCP17, XPO1, AP1S1, GTF2IP4, DYNC1H1, GNAS, CDH1, IARS2, OCRL, MYO1D, FBXL19, SCARB2,
GSE1, MYO1C, P4HB, RBMY2UP, RNF187, LRP5, PIK3R2, NCKAP1, MLLT1, NEURL4, EIF3B, PEX5, H1-0, PRKDC, PCNX3, CNOT1, MFN2, SH3GLB2, UBE2E1, CCAR2, AFDN, GSK3B, TCF20, CIZ1, ICMT,
RPL7A, NELFB, TMEM63B, DDX23, CDK16, MTSS2, MTCL2, ZDHHC5, PPP1R26, CBX1, ANP32A, RCC2, CEP170B, MINK1, HCFC1, WIZ, SLC4A2, IRAK1, RAB5B, SACK1H, FAM168A, ZFP91, NUMA1, NONO, PKP4
